imaginal disc-derived male genitalia development
Drosophila melanogaster, Gene Ontology annotations

The process whose specific outcome is the progression of the male genitalia over time, from formation as part of the genital disc to the mature structure. An example of this is found in Drosophila melanogaster.

Identifier: GO:0007485
Parent terms: is a imaginal disc-derived genitalia development
Child terms with annotated genes: imaginal disc-derived male genitalia morphogenesis (18)
Aspect: biological process
Evidence codes: IGI genetic interaction; IMP mutant phenotype; NAS non-traceable author statement

Genes annotated directly (6):
- TfAP-2 (Transcription factor AP-2): involved in, IMP PMID:21343364
- Dll (Distal-less): involved in, NAS PMID:11494318
- Btk (Bruton tyrosine kinase): involved in, IMP PMID:10330180; IMP PMID:16023106
- dsx (doublesex): involved in, IGI with tra2 PMID:11245569
- PDZ-GEF (PDZ domain-containing guanine nucleotide exchange factor): involved in, IMP PMID:16818452
- Dr (Drop): involved in, IMP PMID:21343364

Further genes annotated to more specific terms (18):
- Myo31DF (Myosin 31DF)
- rpr (reaper)
- Uvrag (UV-resistance associated gene)
- Pvr (PDGF- and VEGF-receptor related)
- slpr (slipper)
- scaf (scarface)
- Vps25 (Vacuolar protein sorting 25)
- Fas2 (Fasciclin 2)
- bsk (basket)
- puc (puckered)
- Myo61F (Myosin 61F)
- otk2 (off-track2)
- N (Notch)
- otk (off-track)
- hep (hemipterous)
- tnc (tenectin)
- mys (myospheroid)
- Rab5 (Rab5)
